# ZNF844 (zinc finger protein 844)

Organism: Homo sapiens
Source: ChEA3 tissue library, muscle
Content: genes co-expressed with the factor in samples of this tissue

Co-expressed genes (300):
ZNF44, ABCC9, ZNF527, ZNF546, ZNF791, ZNF383, SLC60A2, MTPAP, ZNF283, ZBTB25, KANSL1L, GABPB2, ZNF506, RPS6KA5, RP11-9J18.1, ZNF440, SHPRH, ZNF674, SCAI, PIAS2, MAPKAPK5, P2RX5-TAX1BP3, ZNF431, TCF23, DPH6,
TAF8, ZNF774, ZNF264, ZNF280D, HYKK, ZNF780B, ZNF713, ICE2, MLANA, ZNF549, PCDHGA8, RP11-111M22.2, ZNF793, ACOT11, ZNF250, XPNPEP3, MTO1, ZNF568, SLC25A16, ZNF814, PXMP4, ZNF891, SLC35E3, ZFP14, ZBTB37,
LRIG2, NOL9, TMEM192, LRRC57, PEX26, DLEU1, N4BP2L2, HINFP, BCAS3, ZNF445, MSANTD1, BAZ2B, USP37, ICA1L, EPC1, AP3B2, MACROD2, ZNF429, CCL22, METTL2B, BCLAF3, RP11-551L14.4, ARL17B, WDR7, UBXN2A,
ZNF347, ZC3H12D, CATSPER2, ZNF543, SLC52A1, ZNF554, ARSG, SPN, NFX1, DGKG, NCMAP, SSBP2, ZC3H6, RP11-386I23.1, AGO3, RP11-124L9.1, RP1-76C18.1, RALGAPA1, MDM4, GPALPP1, ZNF573, SSTR2, ZNF100, ABRAXAS1, ZNF426,
CEP350, ZNF493, THAP6, ZNF382, HCAR1, UBN2, GPR155, UPB1, AKR1B15, ZNF529, MPV17L, TOGARAM1, DMD, ZNF557, TMEM116, ZNF385C, KLHL24, NHLRC2, ZNF169, CATSPERG, CTD-2026D20.3, RP11-58E21.1, NRDE2, GTPBP10, ANKAR,
LRCH3, ZNF26, SNX29P2, ZNF233, ZNF101, SNX13, YAF2, C5AR2, HYCC2, HOOK3, ZNF441, LRRTM4, ZNF808, RP11-307A17.2, SP4, ZNF562, MCF2L2, ZNF483, CASP10, GFI1B, TMEM236, MBD5, CMSS1, RICTOR, FMO5,
PLPP2, PCDHGA6, ANKLE1, ZNF776, TTC7B, CA5A, SPIB, GPLD1, IKZF3, TPRXL, USP15, LAIR1, ZNF70, GOLGA8R, RP11-15J10.8, ZNF234, SLC14A2, PCM1, MCPH1, ZNF8, RP11-231P20.2, RP11-1023L17.1, FAM221A, FGGY, PEX13,
DBT, YIPF4, PLEKHD1, MYO15A, ZNF7, YWHAQP5, ZNF620, FBXL20, GPATCH2L, CEACAM22P, SMAD2, GTF2IRD2, ZNF639, RP11-124L9.2, NAA25, C2orf92, CTD-2554C21.2, AKAP9, ZNF780A, VPS13A, PTH2R, RP1L1, OR7D2, ZNF548, CDKAL1,
TUT4, CLASP2, KIR3DX1, ZNF619, KCNB1, PDE6A, SPPL2A, ERVW-1, CFLAR, LINS1, WDR31, PUS10, TCEANC, CTCFL, MIGA1, ATAD2B, BCL2L14, ELF2, AL354822.1, TYW5, RP11-454F8.2, CFAP74, PKD1L2, LNPEP, HERC2P9,
PPP5D1P, HERC1, ZNF875, ZNF225, ZNF843, RNF125, ACTR3B, FAM47E, ACSL6, ZNF782, RP11-226E21.4, RBM28, BRWD1, BMPR1A, AC024560.3, TMEM106B, ZNF430, C2orf81, ESR2, AC000367.1, PLEKHA1, MYO9A, ARIH1, CCDC30, AC110926.4,
GTF2IP7, MGA, ZNF772, GRM6, PCCA, TMC2, IL12RB1, GPR82, ZNF594, METTL8, RPAP2, ACBD7, TSEN2, TCP11L2, RASGRP3, ZNF200, ASH1L, GAPVD1, NANOG, RP11-484L7.2, PCDHGB8P, RP11-568K15.1, FUT1, VPS13D, SIDT1,
NOPCHAP1, ZNF556, DZIP3, OLA1P3, TPH2, SH2D3A, ZNF490, SANBR, SLC27A5, ATP9B, UBR2, NWD1, C15orf40, PDE12, RNFT2, CHST12, PSMG4, ZNF19, INPP5B, EPB41L4A, DHODH, HELB, AC008072.1, SOX6, BEST3
